Gene set: multivesicular body-lysosome fusion
Species: Homo sapiens
Database: Harmonizome dataset GO Biological Process Annotations 2025
Link: http://amigo.geneontology.org/amigo/term/GO:0061763
Set type: biological process
Association: gene-biological process associations from curated gene annotations
Measurement: association by literature curation

Genes (11):
- CHMP1A (charged multivesicular body protein 1A)
- CHMP1B (charged multivesicular body protein 1B)
- CHMP2A (charged multivesicular body protein 2A)
- CHMP2B (charged multivesicular body protein 2B)
- CHMP4B (charged multivesicular body protein 4B)
- CHMP4C (charged multivesicular body protein 4C)
- CHMP5 (charged multivesicular body protein 5)
- CHMP6 (charged multivesicular body protein 6)
- CHMP7 (charged multivesicular body protein 7)
- RNF103-CHMP3 (RNF103-CHMP3 readthrough)
- RUFY4 (RUN and FYVE domain containing 4)
